PMC10337031-jo3c00732 Si 001.pdf-7-N10 NR4A1
Homo sapiens, Enrichr library Rummagene transcription factors

Study: PMC10337031
Set type: gene sets mined from supplementary tables of open-access papers
Resource: https://rummagene.com/

Genes (20):
MIEN1, CD82, CKLF, C4B, C2, C6, C7, TBL1XR1, NUCLEOLIN, C9, C5, C4A, C3, BBS9, POLR3H, POLR3G, C4B_2, SUPT20H, PLAC8, POLR3F
